Gene list: ATF2
Species: Homo sapiens
Database: Harmonizome dataset NURSA Protein-Protein Interactions
Description: activating transcription factor 2. This gene encodes a transcription factor that is a member of the leucine zipper family of DNA binding proteins. The encoded protein has been identified as a moonlighting protein based on its ability to perform mechanistically distinct functions This protein binds to the cAMP-responsive element (CRE), an octameric palindrome. It forms a homodimer or a heterodimer with c-Jun and stimulates CRE-dependent transcription. This protein is also a histone acetyltransferase (HAT) that specifically acetylates histones H2B and H4 in vitro; thus it may represent a class of sequence-specific factors that activate transcription by direct effects on chromatin components. The encoded protein may also be involved in cell's DNA damage response independent of its role in transcriptional regulation. Several alternatively spliced transcript variants have been found for this gene [provided by RefSeq, Jan 2014] (NCBI Entrez Gene Database, 1386)
Link: http://www.ncbi.nlm.nih.gov/gene/1386
Set type: interacting protein
Association: protein-protein associations by co-occurrence of proteins in complexes recovered using IP-MS
Measurement: protein complex by immuno-precipitation followed by mass spectrometry

Genes (1):
ATF7
